GO term: regulation of osteoclast differentiation
Species: Sus scrofa
Database: Gene Ontology annotations
Description: Any process that modulates the frequency, rate or extent of osteoclast differentiation.
Identifier: GO:0045670
Parent terms: is a regulation of myeloid leukocyte differentiation
Regulates: regulates osteoclast differentiation
Child terms with annotated genes: negative regulation of osteoclast differentiation (12); positive regulation of osteoclast differentiation (16)
Aspect: biological process
Evidence codes: IBA biological aspect of ancestor; IEA electronic annotation

Genes annotated directly (4):
- TFE3 (transcription factor binding to IGHM enhancer 3): involved in, IEA
- PRXL2A (peroxiredoxin like 2A): involved in, IEA
- UBASH3B (ubiquitin associated and SH3 domain containing B): involved in, IBA; IEA
- MTOR (mechanistic target of rapamycin kinase): involved in, IEA

Further genes annotated to more specific terms (28):
- CCL3L1 (chemokine (C-C motif) ligand 3-like 1)
- CCR1 (C-C motif chemokine receptor 1)
- CSF1 (colony stimulating factor 1)
- EEIG1 (estrogen-induced osteoclastogenesis regulator 1)
- FBN1 (fibrillin 1)
- FBXW7 (F-box and WD repeat domain containing 7)
- FSTL3 (follistatin like 3)
- GPR137B (G protein-coupled receptor 137B)
- GPR55 (G protein-coupled receptor 55)
- IFNG (interferon gamma)
- IL12B (interleukin 12B)
- IL23A (interleukin 23 subunit alpha)
- LRRC17 (leucine rich repeat containing 17)
- LTF (lactotransferrin)
- MAFB (MAF bZIP transcription factor B)
- OCSTAMP (osteoclast stimulatory transmembrane protein)
- POU4F1 (POU class 4 homeobox 1)
- POU4F2 (POU class 4 homeobox 2)
- PPARGC1B (PPARG coactivator 1 beta)
- TCTA (T cell leukemia translocation altered)
- TMEM178A (transmembrane protein 178A)
- TNF (tumor necrosis factor)
- TNFAIP6 (TNF alpha induced protein 6)
- TNFRSF11A (TNF receptor superfamily member 11a)
- TNFSF11 (TNF superfamily member 11)
- TRAF6 (TNF receptor associated factor 6)
- TREM2 (triggering receptor expressed on myeloid cells 2)
- TYROBP (transmembrane immune signaling adaptor TYROBP)
